NR3C1 34362910 ChIP-Seq WistarRat Hippocampus Stress
Homo sapiens, Enrichr library ChEA 2022

Study: PMID:34362910
Set type: target genes near binding peaks of a transcription factor in ChIP experiments
Resource: https://maayanlab.cloud/chea3/

Genes (709):
PHYHD1, MAP4K4, LETM1, CLMN, CSRNP3, SGPP2, AFF3, MAP2K6, LIMS2, PTPN9, SBF2, PRODH, NYX, SLIT3, PARS2, ARSB, CNIH2, DBI, CUBN, SLC12A8, TRIO, MICAL1, INSR, ARPC4, PTK2B,
SIK3, ARAP2, EFCAB5, MCPH1, SNX27, SLC25A17, CMSS1, DUSP1, ASIP, ELMOD3, GCNT2, CCDC51, COL25A1, TIMM13, SMARCD2, CYFIP1, DDC, DKC1, SCUBE1, GLRA3, RHBDL3, GFOD1, ACAP2, ARHGAP26, LGI3,
ITGAE, SULT2A1, CBLB, CAPN9, PPP1R16B, GLIS3, ARPC5L, APOLD1, SLC2A9, SRGAP3, PSMA6, IL6R, CRTAC1, CORO2B, PPP1R14B, ATP1A2, CACNA1E, MLC1, PRKCA, SHISA6, AKAP7, NFIB, PRDM2, TBC1D14, BCAT1,
HHAT, RBM22, SLC24A4, MBLAC2, FGF2, BSN, PPM1E, KIF17, ARHGEF37, FANCA, AGFG2, NRXN2, PRPF18, KAT6B, TSPAN5, LRRC7, LRSAM1, MED15, SORT1, KCNK2, FNDC3B, KDM5A, SPARCL1, TNRC18, CHST1,
RGP1, CDKN1A, CMTM8, KLHL2, FKBP5, ADGRB3, GPATCH8, TBCEL, GABBR2, SARAF, WBP1L, NPLOC4, HS1BP3, NELL2, CLSTN1, DLG2, KRT26, ENOX1, COG5, EBF1, SMARCD1, TXNIP, DTNA, DAGLA, HCLS1,
ARHGEF26, GNG7, ANKS1A, NARS2, AXL, PARD3, SH3RF1, ST7, STOX2, RTF1, CCNG1, ANGPTL4, SDK2, CCDC33, POLR3B, SYT7, RIN3, PGM1, ZCRB1, TRIM37, FZD4, CHKA, RPS14, RPS6KA5, PLCL1,
KIF6, POLK, KCNJ6, MAP3K6, RPRML, LTA4H, CACNA1I, USP54, KLF13, CEP350, RPH3AL, BCL2L1, ADAMTS2, TINAGL1, SRGAP2, PXN, ZMYND8, TUSC3, TPRN, OTUD7B, SMAD7, HSPA14, MEF2D, GJB6, CSMD1,
PRKCE, LCN2, FAM107B, SPRED1, FOXN4, AJAP1, CDH26, ACER2, ADAMTS9, WDR91, FOCAD, JARID2, PHACTR3, ANKS1B, P4HA2, PER2, ATP9A, LSM6, VANGL1, CFDP1, NTRK2, IMPA1, TMEM252, MAP4, FNTB,
ELP3, TSSK6, MED9, MTMR2, SLCO2A1, GALNT10, ABR, INPP5D, LYST, MPRIP, MAP1LC3B, EDC3, DOCK9, HTR4, SLC7A14, EML6, GADD45G, LPP, DIP2C, SYN2, NMNAT2, SFSWAP, P2RX1, CD101, ING2,
FSD2, MAGI2, ST3GAL3, PLA2G4A, NXN, SMURF1, CAB39L, NEGR1, SLC24A2, ELL, SNX9, MTUS2, SLC6A19, PDE5A, ELMO1, CDKN3, SEMA5A, THSD7B, ITPKB, MTR, SPAG1, MCTP1, ITSN2, BUB1, TMPRSS6,
GALNTL6, SLC8B1, ANKRD28, GRIA1, PRICKLE2, ZC3H7B, SPICE1, C4A, KCNIP1, ARRB1, HTRA1, DERL1, GIT1, NDRG2, MYRIP, CERS6, UTRN, SLC9A9, RGS7, ZBTB20, KREMEN1, PRKCZ, TICAM2, STK38L, ATOH8,
MFSD2A, GAB1, TGM2, TTC28, ARL15, HIP1, ADGRG6, PFKFB2, PARVA, TPST2, TENM2, PEBP1, IP6K2, FLT1, CDK6, VPS13D, PTCHD4, NUDT9, MAPK3, EPAS1, GNPTAB, IFRD1, MAP1B, FAM117B, FAM120B,
ALOXE3, PRDM11, FREM2, ERC2, MCF2L, SUSD6, WDR59, PLEKHG1, NT5C3A, FANCI, CIMAP1C, PDE4DIP, LAMB2, CCDC81, TBC1D10A, CHORDC1, PITPNM2, SLC25A12, EHD3, EQTN, NOTCH4, FRMD6, SHROOM2, PNKD, RPL27,
MAP3K8, ZBTB16, NFKB1, CDH13, KLHL29, INCA1, UGT2A1, SLC15A2, OTUD7A, SLC14A2, UBAC2, USP2, MEGF9, AP2B1, CAMK2A, ADGRL3, MRAP2, HMGA2, AGFG1, ELMO2, NOL4, NPHP1, RGS12, RGS3, F3,
SIPA1L1, PPP3CA, PRKCSH, FBN1, EDEM3, TTC23, NFKBIA, MATN2, METTL24, GFRA1, CST7, MAST3, SMC5, MAPK4, BTRC, UPP2, KIF1C, VAV3, USP13, POR, ARHGAP39, AP3B1, POLA2, SORBS2, NCKAP5,
SYNPO, ARRDC2, FOXP1, FAM168A, KIF26B, ARHGAP31, TSNAX, PKD1L3, PDXK, ABHD17A, GABRB1, PTPRR, KLF9, ADGRF5, HIGD1B, LRRC32, CDH22, SLC38A9, DMXL2, SMOX, FAT3, PKN1, PRX, NEDD4L, ATP2A2,
MICU1, DLGAP1, FKBP3, RAPGEF4, MERTK, CACNA2D4, SLC39A14, CMTM3, TBC1D5, ADAMTSL4, PPP2R2C, UQCRC1, NFIA, ARRDC1, ADAMTS10, SLC25A4, PROKR2, SDCCAG8, PSMB7, TRPC4, LRRC39, CCDC88C, KCNQ2, EFR3B, SYT1,
PTPRG, FLNB, EPS8, ROBO1, TBC1D31, TNS2, KIF3C, ANXA11, GRIA2, PKNOX2, ZCCHC24, SULT1A1, BACH2, MAD1L1, PLGRKT, SOX13, IL20RB, HNRNPL, SACK1B, SLC25A13, RCAN2, IGF1R, MLXIP, PLIN4, FOXO3,
CAMK1D, BCAN, UCP2, FARP1, TMPO, FKBP10, RNF10, LY75, XXYLT1, TMEM185B, H6PD, KANK1, MED16, MGAT4A, RAB31, POU2F3, PTPRM, BEND5, RNF43, TRIT1, LSS, RIMBP2, TPT1, SGK1, CDC14A,
MACF1, EYA3, GAS7, SMG1, ATP8A2, TIFA, TMBIM1, TNS3, MXD4, FOXK2, TXLNB, PLEK, PARVB, MICAL2, PMM1, LAPTM5, CPVL, ENC1, ANAPC16, GPD1, ABCC4, SRPX, ERGIC1, SNX29, SYBU,
SPTBN1, DGKZ, ATG13, ST3GAL5, PAMR1, PTPN11, WDFY1, KALRN, ZFP36, GOT1, SLIT1, DNAJB5, ART3, MCTP2, VAV2, MAP2, YEATS4, ATP6V0D2, RAPGEF2, SLC2A13, PLB1, ANKRD13A, NFE2L1, SLC4A4, HYAL2,
MT2A, MAN1C1, MGST2, SIPA1L3, CDC42BPB, DOCK10, STX6, EVA1C, SLC7A11, APTX, MKNK2, HHIPL1, PPM1H, DCST1, SYN3, FAM53B, SPIDR, ITGA1, LRIG2, LDLRAD3, MSI2, LRRC73, PDGFB, MFAP3L, SWAP70,
ARHGEF3, KLF15, NAV2, RHBDD2, CORO7, CCDC121, DPF1, BAK1, SEZ6L, MAP3K5, POP5, NEDD9, MAFK, PPARA, TESC, ITGAL, LMOD1, SMYD2, SETD2, LRRTM3, ARPC3, TRUB1, SULF2, ATP10A, TIAM2,
NCDN, NT5C2, CACNA2D3, FAM107A, ATP6V0E1, LIPC, CAMK4, MTG2, ADARB1, GLUL, SLC25A25, USP36, GNAI2, ESAM, KCNAB2, CAPZB, PACS2, VMP1, NYAP2, TRPM3, SYDE2, LUZP1, UGT2B15, SPIRE1, SDC4,
TNS1, RBPMS, CTTNBP2NL, EGFR, SP2, CDC42EP3, DCUN1D4, DIAPH3, CDON, ARHGAP27, EYA1, SH2D6, ITPR1, ASPA, CDC37L1, ARHGEF18, RBM20, DGKI, ZMIZ1, STX18, TMC2, GPSM1, KCNJ10, TBC1D8, ARHGAP22,
CACNG6, RNF31, RALGAPA2, DGKG, ATP2B2, SH3BP5, HMBOX1, ADK, CYTH1, ADGRG1, SH2D3C, AGPAT4, PPP1CC, CRYAB, RTN3, INPP4A, ETNPPL, LIMD2, TRPM1, GALNT16, SLC3A2, DISC1, ZEB2, SIPA1, NCOR2,
TSPYL2, AHCYL1, OPALIN, SUCO, FBXO31, PTPRJ, UBP1, FBXO28, PLXNA2, CCDC6, SMAD6, CCDC85A, SMARCA5, KLF2, WIPF3, OSBP2, APBB1IP, ZNF740, ERI3, EXTL1, KCNK1, BTD, LIPE, TTC7B, WNK2,
AFF1, FRY, TIMP3, TGFBR3, RERE, AS3MT, CIPC, CRTC3, NSMAF, EFHD1, TRPM2, PRKCB, PPTC7, ADGRV1, PRKCH, SLC5A4, TCF4, HIF3A, PIK3C2A, MTDH, SLC4A5, PER1, ADD2, YEATS2, CIART,
UNC5B, ABCC5, RGS7BP, FRMD4B, SLC4A8, FAM13A, LAMC1, SGMS1, KCNG2
